cholesterol amount
Rattus norvegicus, Rat Genome Database Vertebrate Trait annotations

The proportion, quantity, or volume in the body of these most abundant steroids in animal tissues, and precursors to steroid hormones and bile salts; also components of plasma membranes.

Identifier: VT:0003947
Synonyms: cholesterol level
Parent terms: is a lipid amount; is a cholesterol homeostasis trait; is a sterol amount
Evidence codes: IDA direct assay

Genes annotated directly (1):
- Nr4a1 (nuclear receptor subfamily 4, group A, member 1): IDA PMID:24722447
